Pathway: Hypothetical network for drug addiction
Species: Rattus norvegicus
Database: Wikipathways, Enrichment Map gene sets
Identifier: WP1281

Genes (25):
- Prkaca (protein kinase cAMP-activated catalytic subunit alpha)
- Drd4 (dopamine receptor D4)
- Nisch (nischarin)
- Grin2b (glutamate ionotropic receptor NMDA type subunit 2B)
- Grm5 (glutamate metabotropic receptor 5)
- Adcy1 (adenylate cyclase 1)
- Drd1 (dopamine receptor D1)
- Grin2c (glutamate ionotropic receptor NMDA type subunit 2C)
- Krit1 (KRIT1, ankyrin repeat containing)
- Grin2d (glutamate ionotropic receptor NMDA type subunit 2D)
- Grin1 (glutamate ionotropic receptor NMDA type subunit 1)
- Grm1 (glutamate metabotropic receptor 1)
- Map2k1 (mitogen activated protein kinase kinase 1)
- Adcy8 (adenylate cyclase 8)
- Mapk3 (mitogen activated protein kinase 3)
- Camk2b (calcium/calmodulin-dependent protein kinase II beta)
- Gria2 (glutamate ionotropic receptor AMPA type subunit 2)
- Prkce (protein kinase C, epsilon)
- Acta1 (actin, alpha 1, skeletal muscle)
- Grin2a (glutamate ionotropic receptor NMDA type subunit 2A)
- Ppa1 (inorganic pyrophosphatase 1)
- Mapk1 (mitogen activated protein kinase 1)
- Camk4 (calcium/calmodulin-dependent protein kinase IV)
- Gria1 (glutamate ionotropic receptor AMPA type subunit 1)
- Terf2ip (TERF2 interacting protein)
